Organism: Rattus norvegicus
Source: miEAA, miRWalk Pathways mature

microRNAs (4):
rno-miR-290, rno-miR-494-3p, rno-miR-328a-3p, rno-miR-1-3p

microRNA set: WP326 Calcium Regulation in the Cardiac Cell
